ARHGAP11B (Homo sapiens): relations recorded in curated interaction databases

ARHGAP11B interacts with ANLN (BioGRID) [PMID 31586073]; CBS (IntAct/BioGRID) [PMID 32203420]; CDC42 (BioGRID) [PMID 32203420]; CIT (BioGRID) [PMID 31586073]; CKB (IntAct/BioGRID) [PMID 32203420]; CSRP2 (IntAct/BioGRID) [PMID 32203420]; DOCK4 (IntAct/BioGRID) [PMID 32203420]; DUT (IntAct/BioGRID) [PMID 32203420]; ELMO2 (BioGRID) [PMID 32203420]; GANAB (BioGRID) [PMID 32203420]; GAR1 (BioGRID) [PMID 32203420]; GPX1 (IntAct/BioGRID) [PMID 32203420]; LSM14A (IntAct/BioGRID) [PMID 32203420]; MCTS1 (IntAct/BioGRID) [PMID 32203420]; MOB2 (IntAct/BioGRID) [PMID 32203420]; MTPN (IntAct/BioGRID) [PMID 32203420]; PCMT1 (IntAct/BioGRID) [PMID 32203420]; PFN1 (BioGRID) [PMID 32203420]; PPIB (IntAct/BioGRID) [PMID 32203420]; PRKN (BioGRID) [PMID 35256949]; PSMC6 (IntAct/BioGRID) [PMID 32203420]; RADIL (IntAct/BioGRID) [PMID 32203420]; RHOA (BioGRID) [PMID 32203420]; RPN1 (IntAct/BioGRID) [PMID 32203420]; STIP1 (BioGRID) [PMID 32203420].
ARHGAP11B interacts with TAB1 (BioGRID) [PMID 32203420]; UBA1 (BioGRID) [PMID 32203420]; UCHL3 (IntAct/BioGRID) [PMID 32203420]; VIRMA (BioGRID) [PMID 29507755]; ZYX (BioGRID) [PMID 32203420].